Gene set: Familial exudative vitreoretinopathy
Species: Homo sapiens
Database: Enrichr library Rare Diseases GeneRIF ARCHS4 Predictions
Set type: genes associated with a disease
Resource: https://www.ncbi.nlm.nih.gov/gene/about-generif

Genes (200):
C2, AJUBA, ACSL3, F2, APLP2, SH3D19, LAMB1, SMPD4, SERPINA7, UBFD1, CP, SMG5, HDLBP, APOM, SERPINA5, DAG1, NOMO1, ARHGEF16, BAG6, PLXNB1, EML4, PCYT2, SEC61A1, TM9SF4, FLNB,
PLOD1, SH3BP4, TM9SF3, GCN1, CTNND1, PTPRF, RTKN, KDELR2, BLTP2, YAP1, SURF4, GLUD1, P4HB, STAU1, EPHB4, MATN3, SLC4A2, PRRC2A, SERPIND1, LAMC1, F11, CERS2, PLCG1, C4A, ZNF664,
FRAS1, NCKAP1, C4B_2, ANO6, BOK, PANK3, ALB, RRBP1, OBSL1, IGFBP1, DHCR7, ADGRG6, UGT2B10, RAB17, GTF3C1, AFDN, MLEC, CNOT1, PEG3, CNOT12, SERPINF2, SCD, PDIA6, DAB2IP, SEC23A,
SERPINA1, TSPAN9, SMARCA1, ATP1A1, APOH, EPS8L2, C2orf72, HECTD1, RUSF1, ALDH18A1, SLC12A4, RAD23B, FGFR4, TJP2, AGT, SMLR1, ACIN1, ZC3H7B, ITIH2, PLXNB2, ACSS3, CAPRIN1, NOTUM, FGL1, C3,
ADIPOR2, CTNNA1, ATRN, SERPINA11, SEPTIN10, SLC39A14, SEPTIN2, ADCY6, FOXP4, PDIA3, PTTG1IP, AHSG, POR, HYAL2, DDB1, GANAB, IGF2, SNRNP200, NID1, SPTBN1, LGALS3BP, BPIFB2, LRPPRC, EPB41L2, ASGR1,
SNX33, KDELR1, DDX42, BCAM, KIF1C, AHCY, MOGS, LGR4, PDIA4, TMEM63B, AGFG2, LAMB2, CKAP5, PTPRK, MMP15, CDC42BPB, GTF2I, CARD10, ARFGEF2, ARHGAP35, FKBP10, ITIH3, SERPINF1, FAM168B, CANX,
DHRS2, APOB, PRPF8, DVL3, A2M, COL27A1, NOMO2, ERBB3, RELN, ALDH4A1, PROS1, PKP4, IPO7, RP11-903H12.5, TF, MST1P2, NDST1, HLF, C5, ABCC2, SEMA4G, SLC39A7, SREBF2, ACTN4, ELP1,
CFI, ETV4, EIF4G1, PTK7, PAH, DUSP9, COL18A1, HNF4A, ABL1, GPT2, VCP, PROC, ASGR2, NOP9, CEMIP2, TAOK2, TJP1, AMBP, NFE2L1, HYOU1, PC, BCAR1, SLC22A31, CCDC183, GPC3
